microRNA set: geranylgeranyl diphosphate catabolic process (GO:1902247)
Species: Homo sapiens
Database: miEAA, GO Annotations indirect mature

microRNAs (4):
hsa-miR-198, hsa-miR-455-3p, hsa-miR-526b-5p, hsa-miR-5584-3p
